# TCR signaling in naive CD4+ T cells

Organism: Mus musculus
Source: NCI-Nature Pathway Interaction Database, Enrichment Map gene sets
Note: members projected from human orthologs

Genes (64):
Lck, Rasgrp1, Flna, Lcp2, Pag1, Nck1, Sos1, Stk39, Ptpn6, Plcg1, Cd247, Sh3bp2, Cd3d, Cd86, Prkcb, Prkca, Ptprc, Map3k8, Akt1, Shc1, Ikbkg, Vav1, Trpv6, Pdpk1, Prkcq,
Rap1a, Map4k1, Kras, Grap2, Bcl10, Fyn, Chuk, Dbnl, Cd3g, Inpp5d, Orai1, Map3k14, Grb2, Malt1, Cd3e, Itk, Gab2, Csk, Zap70, H2-Eb1, Rasgrp2, Hras, Was, Sla2, Card11,
Pten, Ptpn11, Cd28, Ikbkb, Traf6, Cd4, Stim1, Rassf5, Lat, Fyb1, Nras, Cbl, Prkce, Cd80
